DisGeNET Gene-Disease Associations
Organism: Homo sapiens
Source: Harmonizome
Gene-disease associations sourced from curated repositories, GWAS catalogues, animal models and the scientific literature

## Sick Sinus
Genes: SCN5A

## Lichenoid Actinic Keratosis
Genes: PIK3CA

## Acute Massive Pulmonary Embolism
Genes: TNNI3

## Capillary Hyperpermeability
Genes: AZU1, HDLBP, HEBP1, SLBP, STAM2

## Meibomian Cyst
Genes: GNAQ, RARS2, STAT1

## Blind Loop Syndrome
Genes: ALB, CHI3L1, ICAM1, PLA2G7, PTAFR

## Neoplasia Of The Pleura
Genes: NAB2, STAT6

## Gastric Carcinoid Tumor
Genes: SST

## Laryngeal Papillomatosis
Genes: AKR1C3, BCL2, MKI67, NT5E, TP53

## Corneal Endotheliitis
Genes: PLXNA2

## Intermediate Cell Carcinoma
Genes: EPCAM, NES, PROM1

## Head Deformity
Genes: PPT1

## Cold Symptoms
Genes: VEGFA

## Testicular Intratubular Germ Cell Neoplasia, Unclassified
Genes: EGFR

## Gamma Thalassemia
Genes: HBG1, HBG2

## Maroteaux-Lamy Syndrome, Mild Form
Genes: ARSB

## Ethmoid Sinus Adenocarcinoma
An ethmoid sinus cancer that derives_from epithelial cells of glandular origin. (Human Disease Ontology, DOID_2766)
Genes: EGFR, PIK3CA

## Vestibular Neuronitis
A inner ear infectious disease caused by a viral infection which involves inflammation of the vestibular nerve. It usually results as a complication of an upper respiratory infection. This causes sudden and severe vertigo, nausea and vomiting. Auditory symptoms are usually absent. (Human Disease Ontology, DOID_12683)
Genes: FSCN1, LMX1A, RFC1, SERPINA5, SLC30A8

## Kininogen Deficiency, Total
Genes: KNG1

## Tick-Borne Fever
Genes: ALB, HSPD1

## Leishmania Tropica Disease
Genes: HSPA4

## Idiopathic Thrombocytopenia (Itp)
Genes: CDKN2B, MRPL28, NXT1, SUB1

## Neuromyelitis Optica Attack
Genes: AQP4

## Bladder Wall Thickening
Genes: EGF

## Amish Brittle Hair Brain Syndrome
Genes: MPLKIP

## Abnormal Large Intestine Morphology
any structural anomaly of the portion of the digestive tube extending from the ileocecal valve to the anus, consisting of the cecum, colon, rectum and anal canal (Mammalian Phenotype Ontology, MP_0000489)
Genes: PTEN, RHBDF2

## Moderate Myopia
Genes: CTNND2, DKK1

## B Virus Infection
Genes: NECTIN1, SCN8A, SCN9A

## Aplastic Bone Marrow
Genes: CSF3, IL3, NHEJ1, RAG2, SCT, SRP72

## Langerhans Cell Sarcoma
A histiocytic and dendritic cell cancer that derives_from the lymph nodes, derives_from the skin, derives_from the liver, derives_from the spleen and derives_from bones. (Human Disease Ontology, DOID_7146)
Genes: IGH, PAX5, TARP, TRG

